microRNA set: synaptic vesicle membrane (GO:0030672)
Species: Rattus norvegicus
Database: miEAA, GO Annotations indirect mature

microRNAs (14):
- rno-miR-98-5p
- rno-miR-181a-5p
- rno-miR-298-5p
- rno-miR-9a-3p
- rno-miR-7a-5p
- rno-miR-29c-3p
- rno-miR-497-5p
- rno-miR-29a-3p
- rno-miR-29b-3p
- rno-miR-181d-3p
- rno-miR-327
- rno-miR-1-3p
- rno-let-7a-5p
- rno-miR-24-3p
